Organism: Dictyostelium discoideum
Source: Gene Ontology annotations
Aspect: molecular function
Evidence codes: IBA biological aspect of ancestor; IEA electronic annotation

Genes annotated directly (5):
- recA (DNA recombination protein): enables, IBA
- xrcc3 (AAA ATPase domain-containing protein): enables, IBA
- DDB_G0273139 (hypothetical protein): enables, IEA; IBA
- DDB_G0273611 (hypothetical protein): enables, IEA; IBA
- DDB_G0274901 (hypothetical protein): enables, IBA

GO term: DNA strand exchange activity
Catalysis of the identification and base-pairing of homologous sequences between single-stranded DNA and double-stranded DNA.
Identifier: GO:0000150
Synonyms: recombinase activity
Parent terms: is a catalytic activity, acting on DNA
